Organism: Homo sapiens
Source: miEAA, GO Annotations indirect mature

microRNAs (210):
hsa-miR-1-3p, hsa-miR-106a-5p, hsa-miR-106b-5p, hsa-miR-107, hsa-miR-1206, hsa-miR-122-5p, hsa-miR-1224-3p, hsa-miR-1228-3p, hsa-miR-125a-3p, hsa-miR-1266-3p, hsa-miR-1271-3p, hsa-miR-1277-5p, hsa-miR-1285-3p, hsa-miR-1298-5p, hsa-miR-1301-3p, hsa-miR-1304-3p, hsa-miR-130a-3p, hsa-miR-130b-3p, hsa-miR-145-5p, hsa-miR-150-5p, hsa-miR-155-5p, hsa-miR-17-5p, hsa-miR-181a-5p, hsa-miR-186-3p, hsa-miR-186-5p,
hsa-miR-190a-3p, hsa-miR-1915-3p, hsa-miR-192-5p, hsa-miR-196a-3p, hsa-miR-203b-3p, hsa-miR-205-3p, hsa-miR-206, hsa-miR-20a-5p, hsa-miR-20b-5p, hsa-miR-21-5p, hsa-miR-2115-5p, hsa-miR-212-5p, hsa-miR-214-3p, hsa-miR-215-5p, hsa-miR-22-3p, hsa-miR-223-5p, hsa-miR-2355-5p, hsa-miR-25-3p, hsa-miR-27a-3p, hsa-miR-27a-5p, hsa-miR-27b-3p, hsa-miR-301a-3p, hsa-miR-301b-3p, hsa-miR-302a-3p, hsa-miR-302b-3p,
hsa-miR-302c-3p, hsa-miR-302d-3p, hsa-miR-302e, hsa-miR-30a-5p, hsa-miR-3135b, hsa-miR-3138, hsa-miR-3155a, hsa-miR-3155b, hsa-miR-3157-5p, hsa-miR-3187-3p, hsa-miR-3187-5p, hsa-miR-3191-5p, hsa-miR-32-5p, hsa-miR-329-3p, hsa-miR-335-3p, hsa-miR-335-5p, hsa-miR-3529-3p, hsa-miR-3613-3p, hsa-miR-362-3p, hsa-miR-363-3p, hsa-miR-3652, hsa-miR-3658, hsa-miR-3664-5p, hsa-miR-3666, hsa-miR-367-3p,
hsa-miR-367-5p, hsa-miR-3671, hsa-miR-372-3p, hsa-miR-373-3p, hsa-miR-378a-5p, hsa-miR-3911, hsa-miR-3934-5p, hsa-miR-3941, hsa-miR-3977, hsa-miR-410-3p, hsa-miR-412-3p, hsa-miR-4295, hsa-miR-4297, hsa-miR-4325, hsa-miR-433-3p, hsa-miR-4423-5p, hsa-miR-4430, hsa-miR-4435, hsa-miR-4438, hsa-miR-4495, hsa-miR-452-3p, hsa-miR-454-3p, hsa-miR-4635, hsa-miR-466, hsa-miR-4672,
hsa-miR-4680-5p, hsa-miR-4701-5p, hsa-miR-4704-3p, hsa-miR-4726-3p, hsa-miR-4731-5p, hsa-miR-4743-3p, hsa-miR-4755-3p, hsa-miR-4757-5p, hsa-miR-4763-5p, hsa-miR-4768-5p, hsa-miR-4772-3p, hsa-miR-4778-5p, hsa-miR-4800-5p, hsa-miR-483-3p, hsa-miR-484, hsa-miR-5001-3p, hsa-miR-5011-5p, hsa-miR-504-3p, hsa-miR-508-5p, hsa-miR-5089-5p, hsa-miR-5094, hsa-miR-511-3p, hsa-miR-512-3p, hsa-miR-516a-3p, hsa-miR-516b-3p,
hsa-miR-5189-5p, hsa-miR-5195-5p, hsa-miR-519d-3p, hsa-miR-520a-3p, hsa-miR-520b-3p, hsa-miR-520c-3p, hsa-miR-520d-3p, hsa-miR-520e-3p, hsa-miR-520g-3p, hsa-miR-520h, hsa-miR-526b-3p, hsa-miR-548s, hsa-miR-550a-3-5p, hsa-miR-550a-5p, hsa-miR-5571-5p, hsa-miR-5581-5p, hsa-miR-5586-3p, hsa-miR-5589-5p, hsa-miR-5700, hsa-miR-5701, hsa-miR-587, hsa-miR-588, hsa-miR-603, hsa-miR-612, hsa-miR-613,
hsa-miR-619-5p, hsa-miR-624-3p, hsa-miR-627-3p, hsa-miR-640, hsa-miR-6499-3p, hsa-miR-6501-5p, hsa-miR-6504-3p, hsa-miR-6506-5p, hsa-miR-6507-5p, hsa-miR-6512-3p, hsa-miR-6514-3p, hsa-miR-661, hsa-miR-6720-5p, hsa-miR-6728-3p, hsa-miR-6736-3p, hsa-miR-6740-3p, hsa-miR-6744-3p, hsa-miR-6747-3p, hsa-miR-6754-3p, hsa-miR-6759-3p, hsa-miR-6764-5p, hsa-miR-6778-3p, hsa-miR-6787-3p, hsa-miR-6790-3p, hsa-miR-6791-3p,
hsa-miR-6807-5p, hsa-miR-6809-3p, hsa-miR-6813-3p, hsa-miR-6817-3p, hsa-miR-6821-3p, hsa-miR-6829-3p, hsa-miR-6833-3p, hsa-miR-6836-3p, hsa-miR-6837-3p, hsa-miR-6840-3p, hsa-miR-6845-3p, hsa-miR-6849-3p, hsa-miR-6853-3p, hsa-miR-6860, hsa-miR-6873-3p, hsa-miR-6878-3p, hsa-miR-6884-3p, hsa-miR-6890-3p, hsa-miR-6894-3p, hsa-miR-7110-3p, hsa-miR-7151-3p, hsa-miR-7154-5p, hsa-miR-7158-3p, hsa-miR-7162-5p, hsa-miR-744-3p,
hsa-miR-764, hsa-miR-766-3p, hsa-miR-7703, hsa-miR-8086, hsa-miR-8485, hsa-miR-92a-3p, hsa-miR-92b-3p, hsa-miR-93-5p, hsa-miR-939-3p, hsa-miR-942-5p

microRNA set: positive regulation of toll-like receptor 4 signaling pathway (GO:0034145)
